Set: HRR25
Organism: Saccharomyces cerevisiae
Source: YeastEnrichr library PPI Hubs BioGRID 2018
Set type: interaction partners of the named gene

Genes (228):
ABP1, ACO1, ADO1, AIM41, ALD6, AMD1, AMS1, APE1, ARP8, ASC1, ASN1, ATG11, ATG19, ATG32, ATG34, ATG36, ATP4, BCK2, BMH1, BMH2, BNA1, BUD14, BUD16, BUD23, BUL2,
CAR2, CCR4, CDC25, CHS1, CKA2, CLC1, CMS1, COR1, CPA2, CRM1, CRZ1, CSM1, CYK3, CYS4, DCP1, DCP2, DED1, DHH1, DIM1, DNM1, DOG2, DON1, DRS1, DSN1, EAF6,
EDC3, EDE1, EGD2, ELP2, ELP3, ENP1, ENT3, ESL1, ESL2, FPR3, GAC1, GAL10, GAS1, GCN2, GCN3, GIC2, GIS4, GLC7, GLN3, GPH1, GSY1, GSY2, HAA1, HAP4, HEK2,
HHF1, HOF1, HRI1, HRR25, HSP104, HSP82, HSV2, HXT7, HYP2, IKI3, IPP1, IRA1, IRA2, IRC19, IRC8, ISN1, ISW1, KTI11, KTI12, LOC1, LRS4, LSP1, LTV1, MAM1, MCH5,
MDH1, MDM36, MDS3, MGE1, MIH1, MMS22, MPS1, MRPL10, MSN4, MSP1, MTD1, MVP1, NAB2, NAM7, NAS2, NNK1, NNT1, NOB1, NOC4, NPR1, NSA1, NSP1, NUG1, NUP159, NUP53,
NUP82, OYE2, OYE3, PAT1, PCL10, PET130, PEX14, PEX19, PFS1, PIL1, PIN4, PMD1, PRS1, PTC3, PTC4, PUF2, PUF3, PXL1, QNS1, RAD51, RCK1, REC8, RIM15, RIO2, RNH70,
ROK1, RPC19, RPL17A, RPM2, RPN11, RPO21, RPS11A, RPS17B, RPS22A, RPS24B, RPS3, RPS4A, RPS5, RPS8A, RPS9A, RPS9B, RPT5, RRG1, RRG8, RTC1, RTG3, SAK1, SAP185, SAP190, SAS10,
SCP160, SEA4, SEC2, SEC23, SEC24, SEC31, SES1, SET3, SFB3, SGM1, SIT4, SKG6, SKY1, SMC1, SMC3, SND1, SPC97, SPC98, SPO13, SPT21, SSA1, SSE2, STE3, SUN4, SWI6,
TGL1, TIF6, TMA17, TMA19, TMT1, TOM22, TOM40, TSR1, TUB4, TUF1, UBA1, ULP2, URA8, URE2, UTP7, VAM6, VHS2, VID27, VMA4, VPS55, WHI3, YBR225W, YER138C, YMR196W, YNL058C,
YPT1, YRA1, YWHAZ
